Disease: aromatase excess syndrome
Species: Caenorhabditis elegans
Database: Alliance of Genome Resources disease annotations
Description: A reproductive system disease characterized by increased extraglandular aromatization of steroids resulting in heterosexual precocity in males and isosexual precocity in females, and has material basis in autosomal dominant inheritance of fusion of the aromatase gene (CYP19A1) with various partners, brought about by translocations and resulting in gain of function of the CYP19A1 gene.
Identifier: DOID:0090122
Synonyms: AEXS; aromatase deficiency; familial gynecomastia; familial gynecomastia, due to increased aromatase activity; familial hyperestrogenism; female pseudohermaphroditism due to placental aromatase deficiency
Parent terms: is a gynecomastia; is a reproductive system disease; is a inherited metabolic disorder
Evidence codes: IEA electronic annotation

Associated genes (1):
- cyp-29A4 (Cytochrome P450): implicated via orthology, IEA based on CYP19A1 (Hsa), Cyp19a1 (Mmu)
